epural
Danio rerio, Alliance of Genome Resources curated wild-type expression

A free, modified neural spine of a preural or a ural vertebra that is placed between the last developed neural spine of a preural centrum and the dorsal axis (= anterior margin of first uroneural) of the caudal skeleton . An epural commonly supports one or more dorsal procurrent rays. An epural is an unpaired median perichondrally ossified bone.

Identifier: ZFA:0000660
Parent terms: is a neural spine; part of caudal fin skeleton
Aspect: zebrafish anatomy

Genes expressed here (1):
- col2a1a (collagen, type II, alpha 1a): (Larval:Days 7-13, RNA in situ) PMID:17948314
